POLR2A GM12878 hg19 (part 1 of 2)
Homo sapiens, Enrichr library ENCODE TF ChIP-seq 2015

Set type: target genes near binding peaks of a transcription factor in ChIP experiments
Resource: http://genome.ucsc.edu/ENCODE/downloads.html

Genes (5309):
DIS3L2 LOC100505826 KIF9 CAB39L KLHL7 CNOT9 LRIG2 THOC5 ANAPC13 BLCAP CCDC180 ALDH2 LOC388906 BIN3 CFAP53 MYO1F PKN2 IFIT5 AASDH THAP5 CSTF2T CYTH4 SKA3 PCNP EDEM3
RNF8 LOC340544 RNF149 TIMM8A DHODH MIR181A2HG SLC50A1 UCHL3 SEMA4F PCMTD2 YES1 MIR2861 FANCB TOMM70 QPCTL ANXA4 ATOSB MOB1B UGDH CRISPLD2 ELOC ZNF530 ECE2 NDUFAB1 TXNDC16
EVI2B ATXN7 ZNF830 ICAM3 NOTCH2NLA LOC152217 KAT8 TEX261 NOXO1 ZNF22-AS1 LRRC57 LOC155060 STK36 TATDN3 DDB1 CWF19L1 H2AC20 JARID2 LOC100134713 VPS4A PMVK PSMD11 TIGAR ZEB1-AS1 DDX19B
HSPB1 COMMD4 MTERF4 ABCB8 HDAC7 TRMT5 UTP18 TYW1 CDT1 COCH GPR65 POF1B ARFGEF2 SPG21 SLC15A4 ADAM15 POM121C SLC33A2 FIRRM DCAKD CREBL2 PCSK4 CKLF PPWD1 PTGES3
MSX1 LOC100506207 ATP1B2 POLB CAB39 MIR1538 DMXL2 MIR3655 NIBAN3 THAP2 LOC100506963 YIF1B KPNA5 SPOUT1 LIN52 LYSET SLF1 POLDIP3 DCAF17 SUOX CZIB C16orf95 MCM2 ZPR1 RNF25
CATSPERE COX7B RAB33B SIRT2 ATM E2F3 RAB11FIP1 PHB1 ZNRF1 PGBD1 NUDT16 MIR4728 TNPO2 C11orf65 TBCEL GOLGA7 AGO3 ZNF791 CD19 LOC401980 WBP11 PA2G4 SPCS2 ZFAND5 C5orf63
BACC1 ZNF473CR ROCK2 ARMC9 ZNF709 PSMA6 TMED8 ZBED11 LSM10 GARRE1 ZNF430 POLG C17orf100 RNASEH1-DT CKLF-CMTM1 CPEB3 CCT4 RANBP3 CHRNA6 REC8 CEBPZ ZC2HC1A KIAA1586 POLR3H ANKRD13C
PCYOX1L PBRM1 SNRPA SIAH1 PIK3R3 SPATA2 PLEKHM2 ENO1-AS1 TRMT112 ZNF763 PCNA-AS1 GADD45G JUP PPP1CB ATP5MC1 IKZF3 MIR3184 C1orf52 BYSL OSBPL2 SAR1B LRRC25 ATP5MF-PTCD1 TMSB15B ALG8
DUSP23 SPMIP4 PDK1 PAK1 PFKFB2 EXOC7 MAPKAP1 MED18 YTHDC1 ALDH5A1 ALDH4A1 TMEM39B CDAN1 THAP4 EOMES MOGS ARHGEF35 LOC284648 SYAP1 DECR1 KATNAL1 TMEM72-AS1 MRPL50 ATG14 TM9SF3
MMAB ABHD17C GINS2 ERBB2 SETX SNHG15 EDF1 SUMO2 PTGIR VPS26A ZNF408 SEC23IP FLJ34208 RFC4 EIF5AL1 RNF6 PATL1 CHMP1A TRABD CNIH4 RLF ZNF76 ATF2 ARAP2 UGGT2
NDUFV1 RGS2 CMTM3 KDM4B INO80D CDC50A MARF1 RPS21 CIAO3 CASTOR3P IFNAR1 STK38 ZNF503 PHRF1 TRMT6 ITPR1 CSTF3 SSBP1 PSMD10 EIF3A HYCC2 STX12 GNL3L POLR1F TBCE
NFKBIZ ZNF592 FAM220A SIRT1 PAIP2B PIK3CA SEC61G PSMA2 DHRS4L2 HOOK3 CCDC6 SFT2D2 IFRD2 SRP72 MICU1 AFTPH SMIM15 SPART-AS1 APOBEC3C BLM SNORD53 GRPEL1 TWF1 DUSP22 WSB2
DCP1A KDM6A PPP6R2 CLCC1 TIMM17A RPAP2 BCL3 NOL9 HLA-L NACC1 CCDC71 GHDC GALNT12 TMEM256 HERC1 NMD3 CCDC86 U2SURP DDX41 TMEM45A ZDHHC7 ZNF281 SLC39A5 TLE4 WAS
VPS26C IL6ST TADA2A CYB5R5 ZNF256 LOC147727 CLASRP KLF2 YIPF4 ATG10 CNTROB MYO9A PCBP1 TXNL1 PPP3CA-DT SAMHD1 SND1 KIF9-AS1 ZNF273 EML3 TMEM120A SUV39H1 YKT6 NDUFB9 MRPL32
IKZF5 MPPE1 YEATS4 SLC19A2 ZNF551 HSD17B10 SPIN2B PSMD5 AFF3 UBE2L6 ZSCAN32 TEP1 TXNRD2 PEPD SPPL2A ABAT PARP15 TRIP12 EMC4 LCMT1 HGS H2BC18 ST13 TMEM170A ABHD13
MBOAT1 ZNF324 ICMT HAR1B PFN2 TMEM107 RIN3 RB1CC1 TAF10 WDR48 SNIP1 CEP55 MTRF1 ERP44 DNAJC18 MRPS33 ELOF1 PGPEP1 TNFRSF1B MRPS17 SCAP MRPS31 LTN1 RCN2 ROM1
ZNF687 MROH6 EARS2 RADX VNN2 CRTC1 DCTN5 ZNF582 PEX19 PC EPB41L2 RETREG3 LMF2 CCDC62 AMN1 NDUFA1 YBX1 TXNIP N4BP3 RAD51C PLA2G15 MIER3 PRICKLE3 RNU4ATAC SNAPC2
ZNF605 KIAA0513 RRM2B SLC66A1 PI4K2A MRPL30 EDEM1 RNF11 CDCA8 RBM23 LOC729013 ZCCHC24 ANKRD36B CFL1 TRAK2 CCDC9 NR2C2 DYNC2I1 SRPK2 FOXRED2 ABHD12 CDC40 CNPY4 ZNF680 FAM199X
METTL4 ZNF790 PTAR1 ZNF354B XRCC4 WDR70 TTC9C PSMB6 TMEM150A AAK1 ZNF264 DNMBP DDHD1 ATE1 SCARB2 METTL26 ATG12 TRIP4 ZNF660 FAM120AOS CDADC1 GSTM4 PRPF3 SPPL3 PCED1A
AVL9 ZNF784 LMNB2 NBEAL2 UBLCP1 NOC2L CUL3 RPL14 RESF1 SNX29 ZNF789 GTF2H1 TMEM63C SESTD1 MTIF2 POLR2E LOC729176 GPS1 RNF19A SLC35F6 PSMG3 LOC100129858 METTL16 CNOT6 FAM234A
PCDHGB3 HILPDA FOXN2 DARS1 ZNF493 CDKN3 PON2 PRDM15 CMC4 POFUT4 LOC100272217 USP16 WIPF2 SREK1IP1 CTU2 NOLC1 NTAN1 FAM50B PLGRKT TMEM201 SRPK1 CNOT7 MTNAP1 ALAS1 AKR1A1
PARN TRAFD1 NIPSNAP3B KPNA6 MRPL13 ITGB7 PPP1R21 RPUSD3 ECHS1 MRPL35 MLXIP EAF1 SREBF2 TMED10P1 XPR1 NOCT RRAGA IGHMBP2 TPTEP1 TKFC MISO1 GGNBP2 MALAT1 ZNF780B DDOST
PRPF38B RPAP1 POLA2 CASP8AP2 DHTKD1 ZNF610 SYTL1 SAMM50 RAB5A SMAD1 HSPE1-MOB4 ATG4B KAT6B MAZ INTS11 ZNFX1 MBD4 MED7 SNX8 NUDT16L1 POLR1A LCORL MED29 ING5 CDKL3
DLST DCUN1D2 PGAM1 PRCP BRWD1-AS1 RPUSD4 GFPT1 PLAGL2 PCGF3 TOP1 UNC5C THEMIS2 TMEM179B EOGT ZBTB3 TMEM208 ZNF207 AUTS2 PRIM2 NAB1 HGH1 MMACHC NRF1 GAK RNF115
TBCCD1 ITPKC DNAH7 ITPA LOC100507156 HAGH TIPIN BOLA3-DT ARRB1 DCDC2B MRPS14 SNORA84 ZFP3 HSPBAP1 ZNF48 DTYMK MYSM1 NOC4L RPL7 HAUS6 SDHAF4 USP30 PLRG1 ZNF613 CHCHD6
TTC21A NOP10 ZNF568 PABPC4 ZNF205 LOC150776 METTL18 GIT2 NSUN5 HIPK1 TMEM186 LMLN BOD1 ATP6V1G1 RSBN1L ZNF347 TMEM126B PILRB MARCKS HMG20B ATP6V1F ADSL NDC1 GOLGA5 FZD1
ACTN4 LSMEM1 MAP3K13 PIP4P1 TRIM59 BUB1 CERS6 CFL1P1 KLF8 KYAT3 MIR1181 SMIM7 ZNF707 SLC25A46 PDHX RPL4 YBX3 RMND1 HNRNPA2B1 ZMYM4 PIGL ZBTB39 GNAS-AS1 LOC100507466 TTC14
TXLNB PNPLA7 TMTC3 KBTBD4 SAFB FOXN3 MIR497 UGP2 MAN2B2 AKIRIN1 TCTN1 RCHY1 GMPPA SEC61B GTF3C4 ZBED4 MYO18A LEO1 KCTD7 DUSP11 TASOR2 CTNNB1 MIR4530 POLL ZSCAN20
PIGT RBM25 MRPL45P2 SYDE2 DUSP4 SMNDC1 RNF32 PLEKHM1P1 SEMA4B LOC202781 H2BC8 ANKZF1 ATP1B1 PPHLN1 S100A13 LOC100127983 DTWD2 NCOR1 SOCS3 WWP2 RPS20 CCT6B SNORA56 TXN2 TFAM
HSPA2 ZNF182 TOMM40L WDR18 PARG SULT1A3 C11orf71 ARMCX5-GPRASP2 ZNF91 SFXN5 YAF2 ZNF460 SMCHD1 EIF4A3 ELOA HPS5 SNHG7 IST1 TMEM53 ADCK2 RARS1 CBX1 SPRED2 SLC25A20 HACE1
STX18 ELP4 FAM131A DOLK P3H1 MIR4292 NEIL2 BAZ1B VTA1 PAXBP1-AS1 POMT2 EIF3D LOC285456 RPS28 ZNF292 CCDC171 PIP5K1C GLMN DHRS4L1 KIF20A SDHAP3 HIGD2B KMT5C PM20D2 MIR4258
MRPL1 AMZ2 SEPTIN7P9 ATP6AP2 TUT1 HCST DNAJA3 MED8 ACAD9 RNFT1 FAF1 ANAPC1 NPHP3-AS1 PLXNB2 PAXX ZNF837 AP4B1 MED21 POFUT2 MKRN2 YWHAE FAHD2A SELENOO FBXL5 MCUR1
RRAD H2AC14 BCAT2 TRIM32 TMEM117 RPS3A CCDC32 EIF4A2 LSM1 CEP70 H6PD TPI1P2 TRNAU1AP POLR3GL METTL25 ZNF419 NAA25 NUS1 SNX25 ZNF417 RANBP2 ZMAT2 NUP214 ZNF391 KHDC4
EWSR1 SEC22A SLC35E2B MTBP DUS2 PLAAT4 UBE2W LOC729156 CYBA AFF4 RHOT2 FAM86FP RPL27 KNL1 DHCR7 CFAP418 GPN3 UTP4 NF1 LOC399815 LOC100505676 SRFBP1 NEU1 PEMT CYB561A3
TBC1D7 SNHG1 ANKRD54 CTSB GTPBP8 TTC22 PWP1 ATP5PO MFGE8 BMF MAX PIGF BUD31 VPS4B PSAT1 BBS4 LUC7L3 MIR658 MICALL1 RBBP7 HEATR1 NUDC NXPE3 NGRN CYB561D2
DAAM1 ZNF585B USP32 TRIM73 XIST LAMTOR4 MEX3A MYBL2 PUM3 CASC3 IK CHMP7 ARL4D STAT2 TAF1 RHBDD2 TMEM86B MRPS6 ZNF32 INPP5A FAM110A RPL9 AHR AARSD1 MRPL38
PARP8 FRG1 TTC4 PPAT RABEPK CCDC24 FAM20B ARMC6 APC SAT2 VAMP1 POC1B-GALNT4 VPS37A EOLA2 SAV1 ADAMTS6 STIM2 TMEM203 TRAPPC8 NUCB2 DNAAF2 MDH2 LOC100131564 KIF18B UBE2N
EXOSC4 KREMEN2 GFM2 ZNF85 THAP12 UNC50 STK38L ABT1 LITAF TNFRSF8 THUMPD3 USP19 DNPH1 MRFAP1 SIDT2 TRIM62 CERS4 CHD4 PGRMC1 CLK2 ABI2 EMC10 DGCR2 HES1 SELENOM
ANLN RPA2 DPY19L4 R3HDM4 DNMT3B SASS6 TMUB1 DPP3 ATP6V1C1 ZNF668 LARP1B C6orf89 G2E3 MARCHF5 CORO1C SIN3A RBMS2 CDK2 POLG2 ZDHHC17 ITGA3 KRT10-AS1 DCUN1D1 RPL34 RPS8
ARHGAP11A ZRANB2 ANKRD49 VPS29 CTR9 CCDC77 ZNF586 WIPI2 PFAS CDC26 POLD3 TAS1R3 DPH5 TPCN2 LOC100128164 FPGT FSD1L EIF3B MIR155 MRPL45 SEC11A CLPX TMED4 NRSN2 SPAG8
RABGEF1 JUNB DENR PCGF6 RSRC2 RMDN3 B4GALT1 RUSC1 ECE1 MIR4453 RELL1 RABIF RFC1 AS3MT TMEM141 WDR45 AIP C5orf34 DOK1 SELENOT SLC9A7 C16orf46 SNORA68 SPRYD4 SCYL3
WRAP73 FAM86C1P ZFP64 LOC286367 PDZD11 VLDLR VCF2 FYN ABCB10 MED1 ALKBH4 SELENOI SNORD12 SMG8 RRP1B TBC1D8 PCYT1A FUNDC1 MAFG-AS1 FRYL NHLRC2 ZNF862 CCR6 SSBP2 ZNF37A
SYS1-DBNDD2 ADPGK RAD1 RSPH3 POC1A RNASE4 PPIE ZNF326 CCDC174 LTC4S OCIAD2 DOK2 ZBTB40 CKAP2 M6PR THOP1 PRKAB2 MAST2 IQCN FRMD6-AS1 BTD LOC100630918 RHEB SNU13 CMPK1
LMBRD2 GATC TOP6BL SNHG11 DDX20 GTF2A2 ZNF740 INPP5K TIMP1 GRIPAP1 RBM33 DPAGT1 PPP2CA KPNA3 FAM218A TMEM59 LOC100507053 LOC144486 NLRP2 ASB16 ALG11 POMGNT2 APOBEC3F SMDT1 MRPS9
STX4 ACTR10 SCRN3 CPOX CALCRL DUSP18 ZSCAN12 SLC66A2 ZNF674 ZNF563 MIR3187 GOPC FAHD1 ATF7IP ITFG1 ZHX1-C8orf76 AMMECR1L BBS7 GNGT2 ATG13 DNAJC9 DTWD1 LY9 UBAP2L PRORSD1P
ITSN2 ZNF227 SLC17A5 LINC-PINT DONSON SRBD1 ZNF18 RBM4 TNFRSF13B RBM26 SREK1 MAP3K8 SMIM11 BBS9 C19orf25 YAE1 FSAF1 LOC100128881 LRP12 TAB3 ATRN SAMD9 UBE2E2 PRDX3 SLC25A19
TTC38 BRK1 DAGLB HCK SSR2 AFMID TMX4 SKIC8 OAF EAF2 SRF TAOK3 HMGB2 IFI6 RAF1 STK16 TBC1D10A SGTA CMTM7 H2AC6 PALB2 HHEX SPOCK2 ZNF500 TOPBP1
ZCCHC17 HIF1AN COG8 MBTPS1 CCSER1 NT5M FAHD2B TIMM23 LOC115110 LOC441242 RACGAP1 ANAPC10 COX8A ESYT1 PLAG1 HTATSF1 DCAF6 NUP93 ANAPC4 RPL35 RNF20 HES6 PRKDC POMT1 LYL1
ANO9 INTS5 RPUSD2 FH TAF4B GRPEL2 C19orf48P ZNF512 NOC3L COQ5 LOC100505854 COX11 CLINT1 ODC1 LNPK CD68 DYRK3 IWS1 PER1 TMEM109 CEP44 SORBS1 ZNF461 ZNF501 FER
CDIN1 CRK CCDC34 AKR7A2 RGS5 FBXW7 SRSF1 CCNE1 STRBP VPS54 C4orf33 ZNF345 DAPP1 TRIAP1 RUSF1 BLOC1S3 FEZ2 UBE2D1 EXOSC3 ZFYVE28 TM7SF3 UBE2D4 RPS6KA1 NOPCHAP1 CYP2D6
KLHL17 RPS15A GOLGB1 PRMT2 CITED2 LOC100131234 ZNF304 SUCLG1 CXCL10 STAM2 ENO4 PRKCB CCDC157 MRE11 PPP3CC PRXL2C WDR53 HINT1 ST13P4 RNMT RPL21P28 LOC284023 PDHA1 RAP1B CD38
ZNF658 APIP UBE2T WWTR1-AS1 TXNRD1 SLC25A42 DHX38 TFB1M RPL28 ARF5 AAGAB CCDC43 ZNF585A CRYBB2P1 HSD17B14 SMIM8 FBXL12 LOC100288846 ZFP41 MYO5A TRMO CHAC2 TASP1 COPE EFNB1
EVL H2AC7 EOLA1 SHLD1 LYRM7 NFE2L1 SIRT7 PLEKHF2 TYK2 TMEM160 FRA10AC1 HACL1 PKN1 MTRF1L GLUD1 ARHGDIB SEH1L EPCIP-AS1 BTF3 OSBPL8 COA4 TMEM183BP DMAC1 SNORA7B MCAM
GINS1 DGKQ DNAJC16 UAP1 GATD3 SLC38A6 ORC3 RPS6KC1 MELTF CCDC61 ZNF441 PUS1 ZNF426 LRRC14B NCSTN ZBTB35 PLEKHM3 CDKN2A ZNG1E PGAP2 RAB2B STIMATE-MUSTN1 RECQL5 C18ORF21 TCEAL8
GLIPR1L2 GTF3C6 TTPAL IL10RA LOC100289361 CIRSR LIAS RTL8C DLL4 HAUS2 TRMT10B RNF113A CDK6 ZNF770 BIRC6 DDX60L CIT OSBPL3 GNAI3 APBB2 ZDHHC18 ZKSCAN4 N4BP2L2 UNC119 CSNK1G3
TPST2 PSMD3 RBM28 NSUN3 CD69 MIR4479 PIP4P2 KIAA0825 PSMG3-AS1 PARPBP UBAP2 ATP2A3 COG6 ZNF490 ACTR5 HMCES OPTN SLMO2-ATP5E CRLF2 SECISBP2L TTC21B IDUA SLC2A5 ZNF143 GLYCTK
TWNK AGBL2 ADAP1 GPAM HMGXB4 MIR1976 TOR1A TUBGCP6 MTMR12 RAB31 CSNK1A1 FEM1A ZNF776 ATP5MK COA3 RSU1 AHI1 LINC02909 ATP5F1C SH2B1 RSPRY1 ZWINT CLPTM1 CCDC107 CROT
PRKX PSIP1 C1GALT1C1 GPN1 MEF2B ZNF529 ZNF436-AS1 CAMSAP1 RND1 CD164 FLYWCH1 ADPRM HELB CENPL ATG7 CDKN1A POP1 GTF2H2C_2 RNU5E-1 TOB2P1 LTV1 TTF1 ZFAND1 HSH2D YRDC
RAB5B DNAJC8 RAB22A TMED2 TMEM14B RNF123 LMNA PKD2L2 TBC1D15 ETV3 NUDT21 POC5 MCM8 SLAMF7 DUS4L TTYH2 NCKAP5L TVP23B XPA BKGD MAP4K3 RANBP6 DISP1 TRIM74 LOC338758
MLYCD ZNF317 GOLGA2 ABHD11 ITGAL LOC100505783 GFOD2 SRP14 PPIL4 ISCA1 OAT B3GNT2 MBNL2 LOC100131347 ZNF132 PCMTD1 GBA1 LOC100505681 SERAC1 LOC100132707 DNTTIP2 WDHD1 TRIP11 BRWD1 TGIF2
RPL13A TTC1 POLR3D ENTREP3 CCT8 STRADB ACOX3 LLPH UACA ANAPC16 STMP1 GNPDA1 BORCS8-MEF2B DNAJB9 GUSB ZNF329 FNBP4 SNORD55 LRRC40 OLA1 LOC100507589 LACTB2 TSC2 CPLANE2 SCARB1
LINC00526 POP5 ZNF816-ZNF321P ARRDC1-AS1 RPL7A KDM4A PGS1 INTS1 TBC1D2B ZNF844 LAMTOR5 PLCL2 GPR55 LRRC14 GET4 RPL26 COA5 HES4 ZC3H13 MTG2 MLLT1 DDHD2 LINC00515 CENPC KCNN3
FBXO31 FBXO4 TRAPPC2L UBA52 IRAG1 PITPNC1 CCL5 STXBP4 PDLIM7 EEA1 HAUS4 ERF KBTBD7 SYNJ2 TCHP SENP1 LOC643339 MORC2-AS1 LAS1L TIMM29 FMR1 IL12A HEXA-AS1 DCTN3 MIR3687
PEAK1 ARL13B SUPT16H RNLS TEC PSPH CTSA MRPL44 MIR4726 LOC100506134 SLC10A7 CDC42SE2 ZNF23 WASHC2C GLMP AGPAT1 METRNL CHEK1 SDCBP GFUS SNX20 BCDIN3D EXOSC2 ZMYM1 MAPK1IP1L
MTRFR ORC6 LOC100507217 PPFIA1 FOXO1 CCDC138 UQCRH CYB5R1 COQ9 CCT6A2P IER5L STK11IP UBXN2A PEX11G ST6GAL1 KLF7 STX2 APPL2 LRRC41 NSF CWF19L2 CDPF1 VEGFA CRACR2A PSMD4
MED22 ELOVL7 TUBB4A CCS AZIN2 MCFD2 RTN3 TMEM167A TMEM231 GTF2H5 STIL UBOX5 UBE2J1 TADA3 NCK1 ALPK1 HIC1 SCFD2 IL17RA FASTK L3MBTL2 ATP5F1E RPL27A ZPBP CCNI2
REL-DT PARD6B HSPA5 PRR14 ARL14EP GNA13 CDC73 PALS1 EIF2B5 TRIM6-TRIM34 ZBED5 LOC728558 MRM2 ZBTB24 ERV3-1 SMARCA4 C15orf40 BRD3OS SH3BGR ADH5 TIMELESS CDK5RAP2 ZFAT BCL7A CEP76
CST3 ANKRD12 CDK5RAP3 NUP133 FHL3 FARSB MIX23 LOC391322 B4GALT5 PNKP C1R SKA1 CCDC13 SAR1A PPP4R2 HDAC4 CPD BTAF1 HSP90AB3P COPB2 SAP18 GPSM2 CDKN1B FBXL9P E2F7
GK5 AVPI1 KIF21B GATA3 SLC38A9 NDUFB6 KRABD4 CGRRF1 MRPS25 RNF26 FAM174B ZNF30 AKT1 CDKN2AIP BIVM UQCRC1 TSPO DIAPH1 DNAJA2 CTBP1 TRAPPC6A SPATA7 ZNF890P PELI1 NUDT5
BTLA AMACR FAM193B MEI1 STRIP1 OGFOD3 TBCD SNORD81 PFKM CABIN1 IDNK ARNT SCNM1 TEX10 ERLIN1 KLHL24 ZNF28 CWC22 TTC41P KIF2A CCT6A TDP2 MCM4 CSN1S2BP TACO1
PJA2 SAFB2 NOD1 SLC35A5 XKR8 NUCLEOLIN ZNF230 PCGF5 RBCK1 SNRNP48 PMS2P3 FDX2 NEDD1 TOMM7 SLC33A1 C12orf60 FBXO39 NAXE BPNT2 TUBA8 ZNF121 CEP170 GORAB GPKOW CNNM3
RRP7BP ENGASE POLD2 DCAF12 CCDC163 NANS TSHZ1 RCL1 SNX1 LATS1 C11ORF48 KHDRBS3 MIR3917 TOMM5 OPA1 TRAPPC5 SLC7A6OS RAB28 DVL3 EXOSC6 EFHD2 GPAA1 HMOX1 CNIH2 EIPR1
UCK1 ATP5MF RAB4A ACBD7 MPHOSPH10 LACTB FBXO38 NUP160 TWSG1 TK1 BMS1 NAA38 EIF1AX NAA80 ZNF773 FDXACB1 MRPS34 PAN3-AS1 RELCH ABCD2 CEBPD KRCC1 CREB1 TTC23 SERPINE1
UBXN1 TRIR HCFC2 FKBP7 PSMD7 DEPDC1 FLJ37035 STAG3L2 TALDO1 SPSB1 NDUFA5 RFC2 KANK2 P2RY10 NUDCD1 RNF170 ETFA ZNF83 CENPK ARHGAP21 FANCG ZNF7 SNAI3-AS1 ELOVL6 VSIR
HIP1 E4F1 MECR BPHL GNAI2 SCARNA16 ASXL1 SIL1 RIC3 EIF1B ZMYND19 MRPL37 DCBLD2 PEX26 MBD3 ARL10 POLR2J4 ACAP3 FANCM ARAF LANCL1 FAM162A USP51 PANX1 LOC220729
NPLOC4 VMA22 CLK3 ADA SESN2 DGCR8 RICTOR ANKRD10 CKAP4 GALNT11 SPATA17 PSMD9 SNRPG ZDHHC12 PECR RANGAP1 MXD1 NACC2 PAGR1 TMEM168 MCAT LAMTOR1 BCL2L2 ZNF566 SLC1A1
FMNL2 NUMB MIS18BP1 ABTB2 HIF1A SMCR8 ATG16L2 ZNF589 ARL5A BRS3 TMEM50B ARHGAP15 TMCO6 LOC100133091 USP12 MCM3AP-AS1 BORA LOC100130691 RBM12B POFUT3 APOE IRF1 MCMDC2 CYFIP1 KNTC1
PHB2 BBS2 FNIP1 SDHAP2 CDK11A CFAP97 AKAP17A RECQL LYAR TGDS EMC2 CSNK1A1P1 MTFR2 MOCS2 LOC728323 ARF6 GNRHR2 ATP6V0A2 SLIRP SQOR ZNF548 ORAI3 CCDC97 AP3B1 ZNF443
RNF126 EPB41 HELLS ZNF26 PRKRA MIA3 H2BC11 FKTN IPO11 JMJD7-PLA2G4B MIR611 RPL13AP5 MSANTD2 PSMD13 BAHD1 ATP6V1H SNX14 DNASE2 MITD1 NDUFS6 FAM91A1 FBXW2 VASN FMC1 TXNDC11
ICE2 PRP4K METTL2A USP13 DELE1 EIF4E2 UBE2O KATNIP LOC100128398 TCAIM NLGN3 RING1 FIP1L1 NID1 ADGRG5 LETM2 MOB3A RNF121 PFDN1 TOMM20L MYLK-AS1 IRF8 ZNF510 ACACA TMEM219
DESI1 TWF2 UBE2E3 ERGIC1 DGCR6L HCCS TRAPPC2 C12orf43 TMEM175 LOC100134868 POLR2I DPM2 GTF3C5 RRAGC CLTA KRABD3 GDI2 FRMD8 BECN1 HMMR MED12 GNG10 GLTP NPTN SIRT6
RNF139 LOC400958 POLR3K ACER3 FAM117A SLC25A36 SLC35D2 ELP1 LOC100133315 DDX39B ARV1 FAM90A1 CENPP ELAC2 DPH6 CRYL1 VCPKMT INTS14 MED10 ACIN1 DDX56 USP1 DHRS11 TRMT11 ZNF878
SLC25A28 ARMCX6 SAMD9L METTL6 RPS6 HMOX2 CASD1 GARS1 GTF3C1 KDELR2 EZR ERRFI1 NUP153 DHDH SMARCD1 ZBTB6 PXK RAB3D METAP2 ERGIC3 UBE2F-SCLY PTCD2 RINT1 IPO13 TSN
RAB12 GPATCH2 CASP4 TENT4B SLC12A7 PPA1 KANSL2 GALC KHSRP CLEC2D DCXR GEN1 CCDC150 E2F2 TMEM14C DDX54 NFYA TMLHE CEP78 CTU1 OFD1 DYNC2LI1 RFK IRF2BP1 KCTD17
LOC100505549 EIF2B1 ZDHHC6 RPS29 PSME1 NUP88 FIGNL1 MPI UBAP1 STAP1 CDK14 SNAPC1 KLHL42 COXFA4L2 EEF2KMT NELFCD PDCL3 PGAP3 CSTPP1 FAAP24 LINC00029 LARS2 CRTAP HMGN2 SLC29A1
TP53TG1 TSHZ2 PAICS DNAJC27-AS1 RSL24D1 ZNF442 LOC257358 LATS2 NCAPG POC1B KCNN4 TRIM61 NXF1 DHX35 PUM1 ATRIP TNFRSF17 ERCC1 DEPDC4 EDC3 LOC285074 LOC100287482 MIR320A ZBED8L MRPL20
TERF2 PARP14 MIR632 TMX3 TRIM4 FBXW8 ACSL1 SLC7A7 RNF43 MRPL22 LOC643837 RASA2 CNOT10 TUBB2A RTL8A TTC28-AS1 EBLN3P ACAA2 NAGA STOM CCDC82 MIR2110 EPHB1 MATCAP2 CLNS1A
XRRA1 PRR7 SAPCD2 MIR4519 ZNF148 VPS33A KDM4C ASB6 SH3GLB2 TATDN1 KIF16B CPSF7 TSTD1 TBC1D13 HSD17B11 RPP25L SREBF1 LOC100505894 FDXR TLE3 MYO6 MBLAC2 ARMCX3 HDAC3 IGFLR1
HLA-DRB5 MTX3 RPL38 VAMP3 SGCE PDGFRB KDM5B DNASE1L3 CRY1 ALDOA CFAP70 GNG3 CRACR2B RUFY4 GTF2E1 MIR4651 CARMIL1 ZKSCAN7 PI4KA DNAJC30 TMEM164 SNX10 GLCE BTRC TBC1D14
KLHL18 MAFK HIVEP1 ZCCHC18 FEM1B XRCC2 HELZ STX5 ABCA15P QRSL1 ZNF234 TMEM9B ENO2 LOC100506866 CBX2 UMPS GPR19 ENTPD6 EMC6 CYP51A1 SPRYD3 SRGN SSU72 SLAIN1 RPRD1B
HIP1R CFAP20DC CCDC15 SH2D2A ZNF546 ST3GAL3 CD99P1 LOC100240735 MIDEAS VPS33B CCDC88A LOC388796 SYNM NPPC ZNF322 ZNF506 RBBP6 STYX L3MBTL4 DDX10 TXLNG EMG1 SMAP1 GPX3 GAS5
FTO MEAF6 KCTD5 SMC6 MBD5 TMEM138 USF1 VASP MYH7B TYW3 GPX4 TUBGCP4 NLRP3 LRRC61 LOC652276 ANG CLNK CCZ1B KDSR AOPEP RRN3 LOC401397 FAM229B ERVK13-1 EFNA4
BRCA2 SUMO3 ELP3 LOC145663 COX7A1 ARHGEF12 MRPL21 EXOSC1 COX14 SERPINB1 N4BP2 TIMM9 ST6GALNAC6 KLHL23 ATP6V0A1 CDC6 NTPCR CEP41 NUP107 SH3BP1 MAP3K14 DCK PRR13 RCAN1 XPNPEP1
MTMR8 GPC2 KHDRBS1 ELOVL1 COX7A2 POLDIP2 ZCCHC8 SLC26A2 CCNT1 DBI INTS9 VCL CES2 CAMK4 C1RL HJURP SLC2A4RG DDX51 RGP1 CLTC ZNF212 SIPA1L3 LINC03040 BTBD6 APMAP
TGFBRAP1 DRC4 SEM1 MAGT1 PRDX4 SP100 SLC9B1 TM9SF2 OAZ1 DENND10 MIR484 MRPL39 TARS2 TXNDC12 ZNF382 SLC25A12 SLC25A44 HYI NPHP1 LUZP1 PRAF2 BAIAP2 IL12RB2 PRUNE1 RBAK-RBAKDN
MIR4767 H3C14 EIF4H TMEM44 PLK3 SPAG16 ZBTB48 RPN2 EPM2AIP1 LRP5 HADHB IRS2 RPE IL18BP LOC654342 MIER2 SUGT1 UBE2G2 CDYL2 TSEN2 LOC440288 MIR195 EMC9 TENT2 PPIB
SNRPA1 GIPR SUPT5H PIDD1 ZNF8 NRARP CXXC5 RPL30 GUSBP5 ROCK1 LRCH4 GSTO2 RPS26 AP1B1 CMC1 VPS13D TMEM131L HECTD3 RSBN1 NDUFA7 UTP23 AGA RNF32-DT MSRB1 SLX9
STAG3L3 ASPH JMJD7 DEPDC7 SYNJ1 PACSIN2 CETN3 SDF2 MCOLN1 MAPK12 NBPF3 CEP192 SNORD31 RRP1 NRBP2 TMEM183A UNC79 GINM1 ZNF225 MGAT2 LOC645591 MAPK6 CCNYL1 NUP43 USP10
KCTD14 ELAC1 ANKRD26 RBMXL1 NAPSB RPS15 CDKN2B MIR4659B PTPN2 ACBD5 UBA7 IL10RB SCMH1 HNRNPA1L2 GPATCH8 GCAT CIAPIN1 PBXIP1 F11R HMGB1 RPS13 PIH1D1 OXSM NANOS1 GOLPH3
N4BP1 METTL14 SELL ZNF547 MLF2 BCL2L11 ERLEC1 ZNF211 ZNF107 NAIF1 COX17 SELENOK CHCHD5 AMFR KIDINS220 PEX11B WARS2 SLCO4A1 CHD8 C2orf68 DNAJA1 TMEM87A SLFN13 H2AZ2 HAUS3
PPP3CB UBA3 TMEM258 APRT DNAJC17 MARCHF9 MIR33B TMEM185B NUF2 FAM86HP ARL16 RFXAP IFI16 CDCA7L HEXIM1 ACAD11 ZNF484 SERINC4 RAB8A TACC2 ATP5PD ZRANB3 FLT3LG LHX2 NOP53
RPP40 VPS50 MIR21 NUP85 MRNIP SIRT5 KTN1-AS1 CIPC SCAMP3 NAT14 ALG12 ST7-OT4 DDX50 COPS5 H2AC11 HNRNPUL2 TOLLIP LTAP1 RDH11 FBXO30 KIF23 ACAD10 NHLRC4 TTC27 PLEKHA3
APEX1 MIIP SELENOW ZCCHC4 KLHL21 MIR1539 C6orf52 CIAO1 MCM5 TAF15 TOR3A ATP6V1E1 CRLF3 GEMIN2 TRAPPC6B FCER1G ZXDC RSAD1 LOC645166 TRIP6 ACTR8 DLGAP1-AS1 STAG1 LAGE3 SLC25A3
TNK2 PFDN5 PRCC MTF2 TJAP1 SPATA24 NDUFAF6 PCM1 WDR76 TMEM140 NFRKB ZC3HC1 PEG10 BTK AFG3L1P LTA4H NT5DC3 ZNF284 EIF3E CEP250 EIF2AK4 APOOL ZNF71 FANCI CHD2
TRIM11 CPAP SLC2A3 GAN DCTN2 IKBIP AP5M1 ZNF706 FBXL20 CPSF4 ZNF559-ZNF177 ENPP4 PPP1R7 TAGLN RBM27 HMX2 BCOR NEMP1 HDAC1 MZT2B BRF1 SPRY4 GSTCD ST3GAL6 ASB3
C1GALT1 CHPF GGT7 ITGB3BP AGAP2 GON4L CEP19 LRRC8A SEC23B USE1 RNF24 GBF1 ZFP82 MIR1244-3 MARCKSL1 LZTFL1 COX20 LOC642846 GPATCH4 ANXA5 BORCS6 VPS37C RIOK1 RPAIN TBC1D9B
